Organism: Homo sapiens
Source: Harmonizome dataset HuBMAP ASCT+B Augmented with RNA-seq Coexpression
Set type: cell type
Association: gene-cell type associations from curated genetic association studies
Measurement: association by various assays and literature curation

Genes (7):
- FHL2 (four and a half LIM domains 2)
- MYH7 (myosin heavy chain 7)
- MYL2 (myosin light chain 2)
- MYL4 (myosin light chain 4)
- MYL7 (myosin light chain 7)
- NPPA (natriuretic peptide A)
- TTN (titin)

Gene list: Heart_CT1_cardiomyocyte
